Noonan syndrome with multiple lentigines 3
Caenorhabditis elegans, Alliance of Genome Resources disease annotations

A Noonan syndrome with multiple lentigines that has material basis in heterozygous mutation in the BRAF gene on chromosome 7q34.

Identifier: DOID:0080550
Synonyms: LEOPARD syndrome 3; LPRD3
Parent terms: is a Noonan syndrome with multiple lentigines
Evidence codes: IEA electronic annotation

Associated genes (1):
- lin-45 (Raf homolog serine/threonine-protein kinase): implicated via orthology, IEA based on BRAF (Hsa)
